MP_ABNORMAL_OSTEOBLAST_MORPHOLOGY
Mus musculus, MSigDB 2026.2.Mm, Mammalian Phenotype Ontology

any structural anomaly of a skeletogenic cell that secretes osteoid, is capable of producing mineralized (hydroxyapatite) matrix, is located adjacent to or within osteoid tissue, and arises from the transformation of a preosteoblast cell

Exact source: MP:0004986

Members (138):
- Adipoq (adiponectin, C1Q and collagen domain containing)
- Akr1a1 (aldo-keto reductase family 1, member A1)
- Alpl (alkaline phosphatase, liver/bone/kidney)
- Ano5 (anoctamin 5)
- Atf4 (activating transcription factor 4)
- Atp6v1h (ATPase, H+ transporting, lysosomal V1 subunit H)
- Axin2 (axin 2)
- Bgn (biglycan)
- Bmal1 (basic helix-loop-helix ARNT like 1)
- Bmncr (bone marrow associated noncoding RNA)
- Cebpb (CCAAT/enhancer binding protein beta)
- Clcn7 (chloride channel, voltage-sensitive 7)
- Clec11a (C-type lectin domain family 11, member a)
- Cnn1 (calponin 1)
- Col12a1 (collagen, type XII, alpha 1)
- Col1a1 (collagen, type I, alpha 1)
- Col1a2 (collagen, type I, alpha 2)
- Creb3l1 (cAMP responsive element binding protein 3-like 1)
- Csf1 (colony stimulating factor 1 (macrophage))
- Csf1r (colony stimulating factor 1 receptor)
- Cthrc1 (collagen triple helix repeat containing 1)
- Cxxc5 (CXXC finger 5)
- Dkk2 (dickkopf WNT signaling pathway inhibitor 2)
- Dlx5 (distal-less homeobox 5)
- Dmp1 (dentin matrix protein 1)
- Dpp3 (dipeptidylpeptidase 3)
- Ebf1 (early B cell factor 1)
- Egfr (epidermal growth factor receptor)
- Eif2ak3 (eukaryotic translation initiation factor 2 alpha kinase 3)
- Esr1 (estrogen receptor 1 (alpha))
- Esr2 (estrogen receptor 2 (beta))
- Esrra (estrogen related receptor, alpha)
- Evc2 (EvC ciliary complex subunit 2)
- Fblim1 (filamin binding LIM protein 1)
- Fgf18 (fibroblast growth factor 18)
- Fgfr1 (fibroblast growth factor receptor 1)
- Fgfr2 (fibroblast growth factor receptor 2)
- Fgfr3 (fibroblast growth factor receptor 3)
- Fig4 (FIG4 phosphoinositide 5-phosphatase)
- Fndc5 (fibronectin type III domain containing 5)
- Fos (Fos proto-oncogene, AP-1 transcription factor subunit)
- Fzd9 (frizzled class receptor 9)
- Gas5 (growth arrest specific 5)
- Gata1 (GATA binding protein 1)
- Gja1 (gap junction protein, alpha 1)
- Gnptab (N-acetylglucosamine-1-phosphate transferase, alpha and beta subunits)
- Gsk3b (glycogen synthase kinase 3 beta)
- Gt(ROSA)26Sor (gene trap ROSA 26, Philippe Soriano)
- Hivep3 (human immunodeficiency virus type I enhancer binding protein 3)
- Htr1b (5-hydroxytryptamine (serotonin) receptor 1B)
- Ibsp (integrin binding sialoprotein)
- Id4 (inhibitor of DNA binding 4)
- Idh2 (isocitrate dehydrogenase 2 (NADP+), mitochondrial)
- Idua (iduronidase, alpha-L)
- Ifitm5 (interferon induced transmembrane protein 5)
- Ifngr1 (interferon gamma receptor 1)
- Igf2 (insulin-like growth factor 2)
- Ihh (Indian hedgehog)
- Il10 (interleukin 10)
- Il11 (interleukin 11)
- Il6 (interleukin 6)
- Il6st (interleukin 6 signal transducer)
- Inpp4b (inositol polyphosphate-4-phosphatase, type II)
- Irak3 (interleukin-1 receptor-associated kinase 3)
- Irs1 (insulin receptor substrate 1)
- Islr (immunoglobulin superfamily containing leucine-rich repeat)
- Itgb1bp1 (integrin beta 1 binding protein 1)
- Jam2 (junction adhesion molecule 2)
- Kdm6b (KDM1 lysine (K)-specific demethylase 6B)
- Kl (klotho)
- Klf10 (Kruppel-like transcription factor 10)
- Lrp4 (low density lipoprotein receptor-related protein 4)
- Lrp5 (low density lipoprotein receptor-related protein 5)
- Ly6a (lymphocyte antigen 6 family member A)
- Mepe (matrix extracellular phosphoglycoprotein with ASARM motif (bone))
- Mia3 (MIA SH3 domain ER export factor 3)
- Mir185 (microRNA 185)
- Mir188 (microRNA 188)
- Mmp14 (matrix metallopeptidase 14 (membrane-inserted))
- Mmp2 (matrix metallopeptidase 2)
- Mtnr1a (melatonin receptor 1A)
- Naa10 (N(alpha)-acetyltransferase 10, NatA catalytic subunit)
- Naca (nascent polypeptide-associated complex alpha polypeptide)
- Nbr1 (NBR1, autophagy cargo receptor)
- Nf2 (neurofibromin 2)
- Nfe2 (nuclear factor, erythroid derived 2)
- Notch2 (notch 2)
- Notch3 (notch 3)
- Npr3 (natriuretic peptide receptor 3)
- Npy4r (neuropeptide Y receptor Y4)
- Nr3c1 (nuclear receptor subfamily 3, group C, member 1)
- Nxn (nucleoredoxin)
- Per1 (period circadian clock 1)
- Plekhm1 (pleckstrin homology and RUN domain containing M1)
- Ppard (peroxisome proliferator activator receptor delta)
- Pparg (peroxisome proliferator activated receptor gamma)
- Prdm5 (PR domain containing 5)
- Prkcd (protein kinase C, delta)
- Pth (parathyroid hormone)
- Pthlh (parathyroid hormone-like peptide)
- Rassf2 (Ras association (RalGDS/AF-6) domain family member 2)
- Runx2 (runt related transcription factor 2)
- Runx3 (runt related transcription factor 3)
- Satb2 (special AT-rich sequence binding protein 2)
- Sbno2 (strawberry notch 2)
- Scube2 (signal peptide, CUB domain, EGF-like 2)
- Sh3bp2 (SH3-domain binding protein 2)
- Sh3pxd2b (SH3 and PX domains 2B)
- Siglec15 (sialic acid binding Ig-like lectin 15)
- Slc30a5 (solute carrier family 30 (zinc transporter), member 5)
- Smpd3 (sphingomyelin phosphodiesterase 3, neutral)
- Snx10 (sorting nexin 10)
- Sost (sclerostin)
- Sostdc1 (sclerostin domain containing 1)
- Sp3 (trans-acting transcription factor 3)
- Sparc (secreted acidic cysteine rich glycoprotein)
- Stat1 (signal transducer and activator of transcription 1)
- Suco (SUN domain containing ossification factor)
- Tbx22 (T-box 22)
- Tgfb1 (transforming growth factor, beta 1)
- Tmem119 (transmembrane protein 119)
- Tmem53 (transmembrane protein 53)
- Tmem64 (transmembrane protein 64)
- Tnf (tumor necrosis factor)
- Tnfrsf11a (tumor necrosis factor receptor superfamily, member 11a, NFKB activator)
- Tnfrsf11b (tumor necrosis factor receptor superfamily, member 11b (osteoprotegerin))
- Tnfsf11 (tumor necrosis factor (ligand) superfamily, member 11)
- Tnni2 (troponin I, skeletal, fast 2)
- Tob1 (transducer of ErbB-2.1)
- Trip11 (thyroid hormone receptor interactor 11)
- Twist1 (twist basic helix-loop-helix transcription factor 1)
- Twist2 (twist basic helix-loop-helix transcription factor 2)
- Vdr (vitamin D (1,25-dihydroxyvitamin D3) receptor)
- Wdr4 (WD repeat domain 4)
- Wwox (WW domain-containing oxidoreductase)
- Wwp1 (WW domain containing E3 ubiquitin protein ligase 1)
- Zbtb40 (zinc finger and BTB domain containing 40)
- Zfp467 (zinc finger protein 467)
